# regulation of T cell antigen processing and presentation

Organism: Sus scrofa
Source: Gene Ontology annotations
Aspect: biological process
Evidence codes: IEA electronic annotation

Any process that modulates the frequency, rate, or extent of T cell antigen processing and presentation.

Genes annotated directly (1):
- WAS (WASP actin nucleation promoting factor): involved in, IEA

Identifier: GO:0002625
Synonyms: regulation of T lymphocyte antigen processing and presentation; regulation of T-cell antigen processing and presentation; regulation of T-lymphocyte antigen processing and presentation
Parent terms: is a regulation of antigen processing and presentation; is a regulation of T cell mediated immunity
Regulates: regulates T cell antigen processing and presentation
